Organism: Bos taurus
Source: Gene Ontology annotations
Aspect: biological process
Evidence codes: IBA biological aspect of ancestor; IEA electronic annotation; ISS sequence or structural similarity

Genes annotated directly (5):
- SF3A1 (splicing factor 3a subunit 1): involved in, IEA; IBA
- NCBP2 (nuclear cap binding protein subunit 2): involved in, IEA; ISS
- RBM22 (RNA binding motif protein 22): involved in, IEA; ISS
- DCPS (decapping enzyme, scavenger): involved in, ISS
- SDE2 (SDE2 telomere maintenance homolog): involved in, IBA; IEA

Genes annotated directly: involved in, IEA (6):
- A0A3Q1M2Z2
- PRP4K (pre-mRNA processing factor kinase PRP4K)
- PRPF40A (pre-mRNA processing factor 40 homolog A)
- PRPF40B (pre-mRNA processing factor 40 homolog B)
- RBM17 (RNA binding motif protein 17)
- WBP4 (WW domain binding protein 4)

Genes annotated directly: involved in, IBA (11):
- AAR2 (AAR2 splicing factor)
- SART1 (spliceosome associated factor 1, recruiter of U4/U6.U5 tri-snRNP)
- SYF2 (SYF2 pre-mRNA splicing factor)
- SLU7 (SLU7 homolog, splicing factor)
- CWC22 (CWC22 spliceosome associated protein homolog)
- SF3B1 (splicing factor 3b subunit 1)
- PAAF1 (proteasomal ATPase associated factor 1)
- CWC15 (CWC15 spliceosome associated protein homolog)
- YJU2B (YJU2 splicing factor homolog B)
- PRPF4 (pre-mRNA splicing tri-snRNP complex factor PRPF4)
- CACTIN (cactin, spliceosome C complex subunit)

Further genes annotated to more specific terms (7):
SRSF1, Bos taurus (cattle) U1 spliceosomal RNA (ENSBTAG00000044742.2), SRSF12, Bos taurus (cattle) U1 spliceosomal RNA (ENSBTAG00000064858.1), Bos taurus (cattle) U1 spliceosomal RNA (ENSBTAG00000045364.2), SNRPC, PSIP1

GO term: mRNA cis splicing, via spliceosome
The joining together, after removal of an intervening sequence composed of one or more introns, of two segments of the same RNA molecule via spliceosomal catalysis to produce an mRNA composed only of exon sequences that all came from the same primary transcript.
Identifier: GO:0045292
Synonyms: nuclear mRNA cis splicing, via spliceosome
Parent terms: is a mRNA splicing, via spliceosome
Child terms with annotated genes: mRNA 5'-splice site recognition (7)
